# Kinome_2322

Organism: Homo sapiens
Source: DSigDB
Evidence: kinase inhibitor profiling, Roche panel

Targets (1):
- GSK3B (glycogen synthase kinase 3 beta): Ki 6.30957 nM
